Relations of Homo sapiens FXR2 in curated interaction databases, through Pathway Commons

FXR2 interacts with AAMP (IntAct/BioGRID) [PMID 24981860]; AATF (BioGRID) [PMID 31363146]; AATK (IntAct/BioGRID) [PMID 35384245]; ACTA1 (IntAct) [PMID 26184334]; ADARB1 (BioGRID) [PMID 32433965]; AGO1 (IntAct/BioGRID) [PMID 17932509]; AGO2 (BioGRID) [PMID 29395067]; AGO3 (BioGRID) [PMID 29395067]; AIFM1 (BioGRID) [PMID 29395067]; AKAP9 (BioGRID) [PMID 30217970]; AMOTL2 (IntAct/BioGRID/HPRD) [PMID 16189514]; ANKRD17 (BioGRID) [PMID 29395067]; ANLN (BioGRID) [PMID 31586073]; AP1M1 (IntAct/BioGRID/HPRD) [PMID 16189514, 25416956, 32296183]; AP2M1 (IntAct/BioGRID/HPRD) [PMID 16189514, 31515488, 34133714]; ARHGAP24 (BioGRID) [PMID 36168627]; ARHGEF7 (IntAct/BioGRID) [PMID 21653829]; ARL6IP1 (IntAct/BioGRID/HPRD) [PMID 16189514, 19060904]; ASCC3 (BioGRID) [PMID 29395067]; ATN1 (IntAct/BioGRID) [PMID 21653829]; ATXN2 (IntAct/BioGRID) [PMID 26184334, 29395067]; ATXN2L (IntAct) [PMID 26184334]; AXIN1 (IntAct/BioGRID) [PMID 21653829]; AXIN2 (IntAct/BioGRID) [PMID 21653829]; BAP1 (BioGRID) [PMID 35446349].
FXR2 interacts with BAZ2B (IntAct/BioGRID) [PMID 25416956, 32296183]; BCAR1 (IntAct) [PMID 28007913]; BCKDK (IntAct/BioGRID) [PMID 21653829]; BCL11A (IntAct/BioGRID) [PMID 21653829]; BICD2 (BioGRID) [PMID 28718761]; BLK (IntAct/BioGRID) [PMID 32296183]; BMI1 (IntAct/BioGRID) [PMID 24457600, 34316702]; BMP4 (BioGRID) [PMID 27684187]; BRCA1 (BioGRID) [PMID 25184681]; BRD4 (BioGRID) [PMID 31239290]; BRD7 (BioGRID) [PMID 30940648]; BTBD1 (IntAct/BioGRID) [PMID 28514442, 33961781]; BTF3 (BioGRID) [PMID 33644029]; BYSL (IntAct/BioGRID) [PMID 25416956, 32296183]; C10orf62 (IntAct/BioGRID/HPRD) [PMID 16189514, 25416956]; C1QBP (IntAct/BioGRID) [PMID 26184334, 29395067, 32877691, 33961781]; C1orf35 (IntAct/BioGRID) [PMID 25416956, 32296183]; CALCOCO2 (IntAct/BioGRID/HPRD) [PMID 16189514]; CAMK2B (IntAct/BioGRID) [PMID 21653829]; CAMK2D (IntAct/BioGRID) [PMID 25416956, 29395067]; CAMK2G (IntAct/BioGRID) [PMID 21653829, 29395067]; CAND1 (IntAct/BioGRID) [PMID 21145461]; CAPN10 (HPRD) [PMID 16189514]; CAPRIN1 (IntAct/BioGRID) [PMID 21653829, 24778252, 29395067, 35271311]; CAPRIN2 (BioGRID) [PMID 29395067].
FXR2 interacts with CBS (IntAct/BioGRID/HPRD) [PMID 16189514, 21653829, 31515488]; CBX6 (BioGRID) [PMID 33961781]; CCAR2 (IntAct/BioGRID) [PMID 21653829]; CCDC33 (IntAct/BioGRID/HPRD) [PMID 16189514]; CCDC85B (IntAct/BioGRID/HPRD) [PMID 16189514]; CCDC92 (IntAct/BioGRID) [PMID 21653829]; CCN3 (IntAct/BioGRID) [PMID 21653829]; CCNF (BioGRID) [PMID 36114006]; CCR4 (IntAct/BioGRID) [PMID 28298427]; CD6 (BioGRID) [PMID 33961781]; CDKL3 (IntAct/BioGRID) [PMID 25416956, 31515488, 32296183]; CECR2 (BioGRID) [PMID 31753913]; CEP135 (IntAct) [PMID 35709258]; CEP44 (IntAct/BioGRID) [PMID 25416956]; CEP55 (IntAct/BioGRID) [PMID 25416956]; CEP63 (IntAct) [PMID 35709258]; CFTR (IntAct) [PMID 36012204]; CHD3 (BioGRID) [PMID 28977666]; CHD4 (BioGRID) [PMID 28977666]; CHMP4B (BioGRID) [PMID 31586073]; CHRD (IntAct/BioGRID) [PMID 21653829]; CIT (BioGRID) [PMID 31586073]; CLEC14A (BioGRID) [PMID 23979707]; CLEC16A (BioGRID) [PMID 36538041]; CLEC4D (BioGRID) [PMID 34709727].
FXR2 interacts with CLEC4E (BioGRID) [PMID 34709727]; CLEC4M (HPRD) [PMID 16189514]; CMTR1 (BioGRID) [PMID 30320910]; CNOT1 (BioGRID) [PMID 29395067]; CNOT10 (BioGRID) [PMID 29395067]; CNOT2 (BioGRID) [PMID 29395067]; CNOT3 (BioGRID) [PMID 29395067]; COIL (IntAct/BioGRID/HPRD) [PMID 16713569]; COMT (IntAct/BioGRID) [PMID 21653829]; CPEB4 (BioGRID) [PMID 29395067]; CPSF6 (BioGRID) [PMID 24778252]; CPSF7 (BioGRID) [PMID 24778252, 33961781]; CPVL (BioGRID) [PMID 29395067]; CRB1 (IntAct) [PMID 26184334]; CSNK2A1 (IntAct/BioGRID) [PMID 28514442, 33961781]; CSNK2A2 (IntAct/BioGRID) [PMID 28514442, 33961781]; CSNK2B (IntAct/BioGRID) [PMID 21653829]; CTCF (IntAct/BioGRID) [PMID 34591612]; CUL3 (IntAct/BioGRID) [PMID 21145461]; CWF19L2 (IntAct/BioGRID) [PMID 32296183]; CYFIP1 (BioGRID/HPRD) [PMID 11438699]; CYFIP2 (IntAct/HPRD) [PMID 11438699]; DAZL (BioGRID) [PMID 29395067]; DCP1B (IntAct) [PMID 26184334]; DCTD (IntAct/BioGRID) [PMID 21653829, 33961781].
FXR2 interacts with DCTN2 (IntAct/BioGRID) [PMID 21653829]; DCTPP1 (IntAct/BioGRID) [PMID 21653829]; DDRGK1 (BioGRID) [PMID 32807901]; DDX1 (BioGRID) [PMID 29395067]; DDX17 (BioGRID) [PMID 30217970]; DDX3X (BioGRID) [PMID 29395067]; DDX50 (BioGRID) [PMID 29395067]; DDX54 (BioGRID) [PMID 29395067]; DDX6 (IntAct/BioGRID) [PMID 26184334, 29395067]; DEAF1 (IntAct/BioGRID) [PMID 21653829]; DGKD (IntAct/BioGRID) [PMID 21653829]; DHX57 (BioGRID) [PMID 29395067]; DHX9 (IntAct) [PMID 26184334]; DICER1 (IntAct) [PMID 21858095]; DMRTB1 (BioGRID) [PMID 30217970]; DNM2 (IntAct/BioGRID) [PMID 21653829]; DOT1L (BioGRID) [PMID 35850772]; DPPA2 (IntAct/BioGRID/HPRD) [PMID 16189514]; DYNLT1 (BioGRID) [PMID 30217970]; E2F1 (BIND) [PMID 12808131]; ECH1 (IntAct/BioGRID) [PMID 21653829]; ECHS1 (IntAct/BioGRID) [PMID 21653829]; ECT2 (BioGRID) [PMID 31586073]; EDC3 (IntAct) [PMID 26184334]; EDC4 (IntAct/BioGRID) [PMID 21653829].
FXR2 interacts with EFTUD2 (BioGRID) [PMID 28515276]; EGFL7 (IntAct/BioGRID) [PMID 21653829]; EIF2AK2 (IntAct/BioGRID) [PMID 32707033]; EIF4ENIF1 (IntAct/BioGRID) [PMID 26184334, 29395067]; EIF4G1 (IntAct/BioGRID) [PMID 23974796, 32296183]; ESR2 (IntAct/BioGRID) [PMID 21182203, 29509190]; EVL (IntAct/BioGRID) [PMID 21653829]; EWSR1 (IntAct/BioGRID) [PMID 20211142, 21653829]; FAM90A1 (IntAct/BioGRID) [PMID 25416956]; FAM98A (BioGRID) [PMID 29395067]; FBL (BioGRID) [PMID 34079125]; FBP1 (IntAct/BioGRID/HPRD) [PMID 16189514, 31515488]; FLT4 (IntAct/BioGRID) [PMID 35384245]; FMR1 (IntAct/BioGRID/HPRD) [PMID 7489725, 8668200, 10567518, 21653829, 24722188, 24778252 and 8 more]; FTH1 (IntAct/BioGRID/HPRD) [PMID 16189514, 21653829, 31515488]; FUBP3 (BioGRID) [PMID 29395067]; FXR1 (IntAct/BioGRID/HPRD) [PMID 7489725, 8668200, 11438699, 21653829, 24778252, 24981860 and 3 more]; FZR1 (BioGRID) [PMID 33306668]; G3BP1 (IntAct/BioGRID) [PMID 24778252, 26184334, 26777405, 29395067, 34901782]; G3BP2 (IntAct/BioGRID) [PMID 24778252, 26184334, 29395067]; GFAP (IntAct/BioGRID) [PMID 21653829]; GKAP1 (IntAct/BioGRID/HPRD) [PMID 16189514]; GLE1 (BioGRID) [PMID 29395067]; GLI1 (BioGRID) [PMID 31462707]; GOLGA2 (IntAct/BioGRID) [PMID 21653829].
FXR2 interacts with GPSM1 (IntAct/BioGRID) [PMID 21653829]; GPSM2 (IntAct/BioGRID) [PMID 21653829]; GRIP1 (IntAct/BioGRID) [PMID 21653829]; GRSF1 (BioGRID) [PMID 29395067, 32877691]; GSK3A (BioGRID) [PMID 27684187]; GTSE1 (BioGRID) [PMID 30217970]; H2AC4 (BioGRID) [PMID 27248496]; H2AC8 (BioGRID) [PMID 27248496]; HABP4 (BioGRID) [PMID 28695742]; HDAC2 (BioGRID) [PMID 30737378]; HDAC6 (BioGRID) [PMID 35676659]; HDLBP (BioGRID) [PMID 36244648]; HELZ (BioGRID) [PMID 29395067]; HIVEP1 (IntAct/BioGRID) [PMID 21653829]; HMBOX1 (IntAct/BioGRID) [PMID 25416956]; HNRNPC (IntAct/BioGRID/HPRD) [PMID 16189514]; HNRNPM (IntAct/BioGRID) [PMID 21653829]; HNRNPR (IntAct/BioGRID) [PMID 21653829]; HOMER3 (IntAct/BioGRID) [PMID 21653829]; HSPB1 (IntAct/BioGRID) [PMID 21653829]; IBTK (BioGRID) [PMID 29395067]; IFI16 (BioGRID) [PMID 25693804, 31665637]; IFITM1 (BioGRID) [PMID 34709727]; IFITM3 (BioGRID) [PMID 34709727]; IGFN1 (IntAct/BioGRID) [PMID 32296183].
FXR2 interacts with ILF3 (BioGRID) [PMID 33961781]; IMPDH2 (IntAct/BioGRID) [PMID 21653829]; INAVA (IntAct/BioGRID) [PMID 29420262]; INPP5J (IntAct/BioGRID) [PMID 32296183]; IVNS1ABP (IntAct) [PMID 26184334]; JUN (IntAct) [PMID 25609649]; KCNRG (IntAct/BioGRID/HPRD) [PMID 16189514]; KCTD4 (IntAct/BioGRID/HPRD) [PMID 16189514]; KHDRBS1 (IntAct/BioGRID) [PMID 21653829]; KIAA1217 (IntAct/BioGRID) [PMID 16189514]; KIAA1671 (BioGRID) [PMID 29395067]; KIF14 (BioGRID) [PMID 31586073]; KIF1A (IntAct/BioGRID) [PMID 24722188]; KIF20A (BioGRID) [PMID 31586073]; KIF23 (BioGRID) [PMID 31586073]; KIF2A (BioGRID) [PMID 30217970]; KIF7 (IntAct/BioGRID) [PMID 21653829]; KRT18 (IntAct/BioGRID) [PMID 21653829]; KRT20 (IntAct/BioGRID/HPRD) [PMID 16189514]; KXD1 (IntAct/BioGRID/HPRD) [PMID 16189514]; L3MBTL1 (IntAct/BioGRID) [PMID 21653829]; L3MBTL3 (IntAct/BioGRID) [PMID 21653829]; LARP4B (BioGRID) [PMID 29395067]; LASP1 (IntAct/BioGRID) [PMID 25416956]; LATS1 (BioGRID) [PMID 35941108].
FXR2 interacts with LCMT1 (IntAct/BioGRID/HPRD) [PMID 16189514]; LCP2 (IntAct/BioGRID) [PMID 21516116, 25416956, 31515488, 32296183]; LCTL (IntAct) [PMID 26184334]; LDOC1 (IntAct/BioGRID/HPRD) [PMID 16189514, 19060904]; LGALS3BP (IntAct/BioGRID) [PMID 28514442, 33961781]; LIN28A (IntAct) [PMID 34816099]; LOXL2 (BioGRID) [PMID 31409639]; LRRK2 (IntAct) [PMID 31046837]; LSM12 (IntAct/BioGRID) [PMID 26184334, 29395067]; LSM14A (IntAct/BioGRID) [PMID 26184334, 29395067, 35271311]; LSM14B (IntAct/BioGRID) [PMID 26184334, 29395067]; LSM2 (IntAct) [PMID 26184334]; LUZP1 (BioGRID) [PMID 29395067]; MAFB (BioGRID) [PMID 31822558]; MAGED1 (IntAct/BioGRID) [PMID 21653829]; MAP3K14 (IntAct/BioGRID) [PMID 30833792]; MAP7 (BioGRID) [PMID 33961781]; MAPKBP1 (IntAct/BioGRID) [PMID 21653829]; MAPRE3 (BioGRID) [PMID 30217970]; MAPT (IntAct) [PMID 35063084]; MARF1 (BioGRID) [PMID 29395067]; MAX (BIND) [PMID 12808131]; MBIP (IntAct/BioGRID/HPRD) [PMID 16189514, 19060904]; MCRIP1 (IntAct) [PMID 26184334]; MCRIP2 (IntAct) [PMID 26184334].
FXR2 interacts with MCRS1 (IntAct/BioGRID/HPRD) [PMID 16189514, 32296183]; MDP1 (BioGRID) [PMID 28675297]; MEAF6 (IntAct/BioGRID/HPRD) [PMID 16189514, 19060904]; MECOM (BioGRID) [PMID 30462309]; MECP2 (IntAct/BioGRID) [PMID 28514442, 33961781]; MED7 (IntAct/BioGRID) [PMID 17353931]; MEN1 (BioGRID) [PMID 35850772]; MEX3B (BioGRID) [PMID 29395067]; MFAP1 (IntAct/BioGRID) [PMID 25416956, 32296183]; MIA3 (IntAct/BioGRID) [PMID 25416956, 29395067]; MKI67 (IntAct/BioGRID) [PMID 26949251]; MORF4L1 (IntAct/BioGRID) [PMID 25416956, 32296183]; MPG (BioGRID) [PMID 23537643]; MPP1 (IntAct/BioGRID) [PMID 21653829]; MRPL43 (IntAct/BioGRID) [PMID 25416956]; MSANTD3 (IntAct/BioGRID) [PMID 21653829]; MTDH (IntAct/BioGRID) [PMID 34591612]; MVP (IntAct/BioGRID) [PMID 21653829]; MYC (BIND/BioGRID) [PMID 12808131, 35013218]; MYCN (BioGRID) [PMID 35013218]; MYH10 (IntAct/BioGRID) [PMID 21653829]; MYH4 (IntAct) [PMID 26184334]; NASP (IntAct/BioGRID) [PMID 21653829]; NBEAL2 (IntAct) [PMID 29187380]; NBR1 (BioGRID) [PMID 33545068].
FXR2 interacts with NCK2 (IntAct/BioGRID/HPRD) [PMID 16189514]; NCL (HPRD) [PMID 11438699]; NDEL1 (BioGRID) [PMID 30217970]; NDN (IntAct/BioGRID) [PMID 24722188, 26871637]; NECAB2 (IntAct/BioGRID/HPRD) [PMID 16189514, 21653829]; NEXN (IntAct/BioGRID) [PMID 32296183]; NFX1 (BioGRID) [PMID 29395067]; NIF3L1 (IntAct/BioGRID) [PMID 25416956]; NKD2 (IntAct/BioGRID) [PMID 21653829]; NME1 (IntAct/BioGRID) [PMID 19060904, 21653829, 31515488]; NME3 (IntAct/BioGRID) [PMID 21653829]; NONO (IntAct/BioGRID/HPRD) [PMID 16189514]; NPM1 (BioGRID) [PMID 35271311]; NR2C2 (BioGRID) [PMID 30463901]; NR3C1 (BioGRID) [PMID 31182584]; NRP1 (BioGRID) [PMID 34709727]; NT5C2 (IntAct/BioGRID/HPRD) [PMID 16189514, 19060904]; NTRK1 (BioGRID) [PMID 25921289]; NUDT21 (BioGRID) [PMID 24778252]; NUFIP2 (IntAct/BioGRID) [PMID 26184334, 29395067]; NUP214 (IntAct/BioGRID) [PMID 28514442, 33961781]; NUPR1 (BioGRID) [PMID 32780723]; OBSL1 (BioGRID) [PMID 31343991]; OCRL (BioGRID) [PMID 29395067]; ODF2 (IntAct) [PMID 35709258].
FXR2 interacts with OPTN (IntAct) [PMID 32814053]; OTUD4 (IntAct/BioGRID) [PMID 19615732, 29395067]; P4HA3 (IntAct/BioGRID) [PMID 28514442, 33961781]; PABPC1 (IntAct) [PMID 26184334]; PABPC3 (IntAct) [PMID 26184334]; PAF1 (IntAct/BioGRID) [PMID 21516116, 25416956]; PAICS (IntAct/BioGRID/HPRD) [PMID 16189514, 19060904, 21653829]; PATL1 (IntAct) [PMID 26184334]; PCBD1 (IntAct/BioGRID/HPRD) [PMID 16189514, 20211142, 21516116, 25416956, 31515488]; PCBP1 (BioGRID) [PMID 27684187]; PCM1 (BioGRID) [PMID 30217970]; PDE9A (IntAct/BioGRID) [PMID 21653829]; PHC1P1 (BioGRID) [PMID 21653829]; PHC2 (IntAct/BioGRID) [PMID 21653829]; PHLDB1 (IntAct/BioGRID) [PMID 21653829, 29395067]; PICK1 (IntAct/BioGRID) [PMID 21653829]; PIM1 (IntAct/BioGRID) [PMID 25416956]; PITHD1 (IntAct/BioGRID) [PMID 24981860]; PKM (IntAct/BioGRID) [PMID 21653829]; PLEKHA4 (BioGRID) [PMID 31091453]; PNMA1 (IntAct/BioGRID) [PMID 21653829]; POC5 (IntAct) [PMID 35709258]; POM121 (IntAct/BioGRID) [PMID 21516116, 25416956]; POM121C (BioGRID) [PMID 21516116, 25416956]; PPIE (BioGRID) [PMID 27684187].
FXR2 interacts with PPP1R12C (IntAct/BioGRID) [PMID 21653829]; PRAM1 (IntAct/BioGRID) [PMID 25416956, 31515488, 32296183]; PRC1 (BioGRID) [PMID 30217970, 31586073]; PRDM16 (BioGRID) [PMID 30462309]; PRKAA1 (IntAct/BioGRID) [PMID 20562859]; PRKD1 (IntAct/BioGRID) [PMID 31980649]; PRKN (BioGRID) [PMID 35256949, 35509820]; PRPF6 (BioGRID) [PMID 34133714]; PRRC2A (BioGRID) [PMID 29395067]; PRRC2B (BioGRID) [PMID 29395067]; PRRC2C (BioGRID) [PMID 29395067]; PSME1 (IntAct/BioGRID) [PMID 21653829]; PSME3 (IntAct/BioGRID/HPRD) [PMID 16189514, 21653829]; PSPC1 (BioGRID) [PMID 35271311]; PTS (IntAct/BioGRID) [PMID 19060904, 31515488]; PUM1 (BioGRID) [PMID 29395067]; PYCR2 (IntAct/BioGRID) [PMID 21653829]; PYCR3 (IntAct/BioGRID) [PMID 21653829]; RABAC1 (IntAct/BioGRID/HPRD) [PMID 16189514, 19060904]; RACK1 (BioGRID) [PMID 35271311]; RAD54L2 (IntAct/BioGRID) [PMID 21653829]; RAF1 (BioGRID) [PMID 36244648]; RAI2 (IntAct/BioGRID) [PMID 21653829]; RALYL (IntAct/BioGRID) [PMID 16189514, 21653829]; RARA (BioGRID) [PMID 35271311].
FXR2 interacts with RBBP8 (IntAct/BioGRID/HPRD) [PMID 16189514]; RBM14 (BioGRID) [PMID 30217970]; RBM39 (BioGRID) [PMID 28302793]; RBM42 (BioGRID) [PMID 35271311]; RBM45 (IntAct/BioGRID) [PMID 21653829]; RBMS1 (BioGRID) [PMID 29395067]; RBMX (IntAct/BioGRID/HPRD) [PMID 16189514]; RBPMS (IntAct/BioGRID/HPRD) [PMID 16189514]; RC3H1 (BioGRID) [PMID 29395067, 30209976]; RC3H2 (BioGRID) [PMID 29395067, 30209976]; RET (BioGRID) [PMID 30217970]; RIGI (BioGRID) [PMID 32513696]; RNF113A (BioGRID) [PMID 35819319]; RNF123 (BioGRID) [PMID 29676528]; RNF139 (HPRD) [PMID 16189514]; RNF157 (BioGRID) [PMID 28655764, 36263220]; RNF2 (BioGRID) [PMID 24457600]; RNF214 (BioGRID) [PMID 29395067]; RNF41 (BioGRID) [PMID 29560723]; RNF43 (BioGRID) [PMID 35676246]; RPIA (IntAct/BioGRID/HPRD) [PMID 16189514]; RPL29 (IntAct) [PMID 26184334]; RPLP0 (IntAct/BioGRID) [PMID 26184334, 33961781]; RPS16 (BioGRID) [PMID 35271311]; RPS2 (BioGRID) [PMID 34133714].
FXR2 interacts with RPS20 (BioGRID) [PMID 34079125]; RPS21 (IntAct/BioGRID) [PMID 24981860]; RPS3 (IntAct) [PMID 26184334]; RRP8 (IntAct/BioGRID) [PMID 28514442]; RSL1D1 (BioGRID) [PMID 29395067]; RTCB (BioGRID) [PMID 29395067]; RTN3 (IntAct/BioGRID/HPRD) [PMID 16189514]; RTN4 (IntAct/BioGRID/HPRD) [PMID 16189514]; RTRAF (BioGRID) [PMID 29395067]; RYBP (IntAct) [PMID 34316702]; SCEL (IntAct/BioGRID) [PMID 25416956, 31515488]; SCMH1 (IntAct/BioGRID) [PMID 21653829]; SERBP1 (IntAct/BioGRID) [PMID 24205981, 34079125]; SF3B2 (IntAct/BioGRID) [PMID 21653829]; SF3B3 (IntAct) [PMID 23974796]; SFPQ (IntAct/BioGRID) [PMID 21653829, 26184334]; SIGMAR1 (HPRD) [PMID 16189514]; SIRT6 (BioGRID) [PMID 34244565]; SIRT7 (BioGRID) [PMID 22586326]; SLAIN2 (IntAct/BioGRID) [PMID 26496610]; SMARCB1 (IntAct) [PMID 30108113]; SMG1 (BioGRID) [PMID 29395067]; SMG7 (BioGRID) [PMID 29395067]; SNAP23 (IntAct/BioGRID/HPRD) [PMID 16189514]; SNCA (IntAct/BioGRID) [PMID 26496610].
FXR2 interacts with SNRNP70 (BioGRID) [PMID 29802200]; SNRPD3 (IntAct) [PMID 26184334]; SNX1 (IntAct/BioGRID) [PMID 28514442, 33961781]; SPRTN (BioGRID) [PMID 33567341]; SPRY1 (IntAct/BioGRID) [PMID 21653829]; SPRY2 (IntAct/BioGRID) [PMID 21653829]; SRP68 (BioGRID) [PMID 35271311]; SRPK2 (IntAct/BioGRID) [PMID 25416956, 26167880, 29395067, 32707033, 34133714]; STAU1 (BioGRID) [PMID 29395067, 36232890]; STRN4 (BioGRID) [PMID 29395067]; SUZ12 (BioGRID) [PMID 24457600]; SYT6 (IntAct/BioGRID) [PMID 25416956, 32296183]; SYTL4 (IntAct/BioGRID) [PMID 25416956, 32296183]; TAF1 (BIND) [PMID 12808131]; TBC1D22B (IntAct/BioGRID) [PMID 25416956, 29892012, 31515488]; TBK1 (IntAct/BioGRID) [PMID 21903422]; TBKBP1 (IntAct/BioGRID) [PMID 21903422]; TBX5 (BioGRID) [PMID 35182466]; TDRD3 (BioGRID) [PMID 18664458, 24778252, 29395067]; TERF2 (BioGRID) [PMID 20811636]; TFCP2 (IntAct/BioGRID) [PMID 21653829]; TGFB1 (BioGRID) [PMID 27684187]; THAP1 (IntAct/BioGRID/HPRD) [PMID 16189514]; THUMPD3 (IntAct/BioGRID) [PMID 28514442, 33961781]; TLE5 (IntAct/BioGRID) [PMID 21653829].
FXR2 interacts with TMPRSS2 (BioGRID) [PMID 34709727]; TNFAIP1 (IntAct/BioGRID) [PMID 21653829]; TNIP2 (IntAct/BioGRID) [PMID 21653829]; TNNT1 (IntAct/BioGRID/HPRD) [PMID 16189514]; TNRC6B (BioGRID) [PMID 29395067]; TOP2A (BioGRID) [PMID 35271311]; TOP3B (BioGRID) [PMID 29395067, 34709727]; TRAF2 (IntAct/BioGRID/HPRD) [PMID 16189514, 21653829]; TRIM23 (IntAct/BioGRID) [PMID 19060904]; TRIM25 (IntAct) [PMID 20064372]; TRIM29 (IntAct/BioGRID) [PMID 16189514]; TRIM3 (IntAct/BioGRID) [PMID 21653829]; TRIM31 (BioGRID) [PMID 34650049]; TRIM37 (IntAct/BioGRID/HPRD) [PMID 16189514]; TRIM56 (BioGRID) [PMID 29395067]; TRIM67 (BioGRID) [PMID 36215168]; TRIOBP (IntAct/BioGRID) [PMID 21653829]; TSC22D4 (IntAct/BioGRID/HPRD) [PMID 16189514]; TSNAX (IntAct/BioGRID) [PMID 26496610]; TUBB3 (BioGRID) [PMID 29395067]; TUT4 (IntAct/BioGRID) [PMID 21653829, 29395067]; UBAP2 (BioGRID) [PMID 29395067]; UBAP2L (IntAct/BioGRID) [PMID 24981860, 29395067, 31114027, 32296183]; UFL1 (BioGRID) [PMID 32807901]; UNK (BioGRID) [PMID 29395067].
FXR2 interacts with UPF1 (BioGRID) [PMID 29395067]; USP10 (BioGRID) [PMID 29395067]; USP39 (BioGRID) [PMID 34133714]; VIM (IntAct/BioGRID) [PMID 21653829]; WDR5 (BioGRID) [PMID 33022573]; WDR59 (IntAct/BioGRID) [PMID 21653829]; WDR77 (BioGRID) [PMID 28977470]; WEE2-AS1 (BioGRID) [PMID 36123327]; WWP2 (BioGRID) [PMID 31048545]; YBX1 (IntAct) [PMID 25497084, 26184334]; YES1 (IntAct/BioGRID) [PMID 25416956, 32296183]; YTHDF1 (BioGRID) [PMID 29395067]; YTHDF2 (BioGRID) [PMID 29395067]; YTHDF3 (BioGRID) [PMID 29395067]; YWHAH (IntAct/BioGRID) [PMID 26496610]; ZBTB10 (BioGRID) [PMID 30629181]; ZBTB18 (IntAct) [PMID 35800763]; ZBTB2 (BioGRID) [PMID 33301849]; ZBTB22 (IntAct/BioGRID) [PMID 25416956]; ZBTB3 (BioGRID) [PMID 33961781]; ZBTB8A (IntAct/BioGRID) [PMID 16189514]; ZBTB8B (HPRD) [PMID 16189514]; ZC3H18 (BioGRID) [PMID 29298432]; ZC3H7A (BioGRID) [PMID 29395067, 30995489]; ZC3H7B (BioGRID) [PMID 29395067].
FXR2 interacts with ZC3HAV1 (BioGRID) [PMID 29395067]; ZCCHC17 (IntAct/BioGRID) [PMID 24981860]; ZMAT2 (IntAct/BioGRID) [PMID 25416956, 32296183]; ZMYND8 (IntAct/BioGRID) [PMID 21653829]; ZNF232 (IntAct/BioGRID) [PMID 32296183]; ZNF451 (IntAct/BioGRID) [PMID 16189514]; ZNF598 (BioGRID) [PMID 29395067]; ZNRD2 (IntAct/BioGRID/HPRD) [PMID 16189514]; ZSCAN1 (IntAct/BioGRID) [PMID 20211142].